Disease: isolated osteopoikilosis
Species: Homo sapiens
Database: GenCC gene-disease validity submissions
Identifier: MONDO:0015634

Genes (1):
- LEMD3 (LEM domain containing 3): supportive (autosomal dominant, Orphanet) PMID:26694706
